Vaborbactam
Homo sapiens, Probes & Drugs

Targets (13):
- AMPC: inhibitor; covalent
- BLA: inhibitor
- BLACTX-M-14: inhibitor
- BLACTX-M-15: inhibitor; covalent
- BLACTX-M-27: inhibitor
- BLAKPC-2: biochemical pActivity 7.25
- BLASHV: inhibitor
- BLAZ: inhibitor
- FOX-7: inhibitor
- FTSI: inhibitor; covalent
- KPC-2: inhibitor; covalent; drug target
- MIR-1: inhibitor
- PBPB: inhibitor; covalent
